Etravirine
Homo sapiens, DSigDB

Evidence: ChEMBL activity

Targets (3):
- ABCG2 (ATP binding cassette subfamily G member 2 (JR blood group))
- ABCB1 (ATP binding cassette subfamily B member 1)
- ABCC3 (ATP binding cassette subfamily C member 3)
